Organism: Homo sapiens
Source: miEAA, miRTarBase mature

microRNAs (66):
hsa-miR-370-5p, hsa-miR-197-3p, hsa-miR-579-3p, hsa-miR-659-3p, hsa-miR-29b-2-5p, hsa-miR-193b-3p, hsa-miR-3934-3p, hsa-miR-3692-3p, hsa-miR-766-5p, hsa-miR-5189-3p, hsa-miR-4667-3p, hsa-miR-361-3p, hsa-miR-1343-3p, hsa-miR-210-5p, hsa-miR-4774-5p, hsa-miR-17-5p, hsa-miR-23a-5p, hsa-miR-15a-5p, hsa-miR-6851-5p, hsa-miR-23b-5p, hsa-miR-1229-3p, hsa-miR-6890-3p, hsa-let-7b-5p, hsa-miR-6891-5p, hsa-miR-491-5p,
hsa-miR-615-3p, hsa-miR-548aa, hsa-miR-483-3p, hsa-miR-6509-3p, hsa-miR-205-3p, hsa-miR-6887-3p, hsa-miR-7847-3p, hsa-miR-4469, hsa-miR-548at-3p, hsa-miR-497-3p, hsa-miR-98-5p, hsa-miR-767-3p, hsa-miR-6880-5p, hsa-miR-3065-5p, hsa-miR-4436b-5p, hsa-miR-484, hsa-miR-6069, hsa-miR-1913, hsa-miR-6134, hsa-miR-3689d, hsa-miR-548ay-3p, hsa-miR-324-3p, hsa-miR-6795-3p, hsa-miR-3173-3p, hsa-miR-4729,
hsa-miR-6746-3p, hsa-miR-4749-3p, hsa-miR-548as-3p, hsa-miR-664b-3p, hsa-miR-548t-3p, hsa-miR-6783-3p, hsa-miR-5696, hsa-miR-5681b, hsa-miR-491-3p, hsa-miR-1470, hsa-miR-877-3p, hsa-miR-6826-3p, hsa-miR-5589-5p, hsa-miR-1193, hsa-miR-548ap-3p, hsa-miR-3140-3p

microRNA set: CHD4
